# forebrain morphogenesis (GO:0048853)

Organism: Danio rerio
Source: FishEnrichr library GO Biological Process GeneRIF Predicted zscore
Set type: genes predicted for the term from their co-expression with genes already linked to it

Genes (68):
- abrab (actin binding Rho activating protein b)
- aicda (activation induced cytidine deaminase)
- amh (anti-Mullerian hormone)
- asic1a (acid sensing ion channel subunit 1a)
- avpr1ab (arginine vasopressin receptor 1Ab)
- cc2d2a (coiled-coil and C2 domain containing 2A)
- clcn2b (chloride voltage-gated channel 2b)
- crb3a (crumbs cell polarity complex component 3a)
- crispld2 (cysteine rich secretory protein LCCL domain containing 2)
- cxcr2 (C-X-C motif chemokine receptor 2)
- cyp19a1a (cytochrome P450 family 19 subfamily A member 1a)
- cyp21a2 (cytochrome P450 family 21 subfamily A member 2)
- dnaaf11 (dynein axonemal assembly factor 11)
- draxina (dorsal inhibitory axon guidance protein a)
- egfra (epidermal growth factor receptor a (erythroblastic leukemia viral (v-erb-b) oncogene homolog, avian))
- elovl5 (ELOVL fatty acid elongase 5)
- fgf1a (fibroblast growth factor 1a)
- fgf23 (fibroblast growth factor 23)
- fosab (Fos proto-oncogene, AP-1 transcription factor subunit b)
- fosl2 (FOS like 2, AP-1 transcription factor subunit)
- gadd45ba (growth arrest and DNA damage inducible beta a)
- galr2b (galanin receptor 2b)
- gcgrb (glucagon receptor b)
- gdnfa (glial cell derived neurotrophic factor a)
- hcrt (hypocretin neuropeptide precursor)
- hsp70.3 (heat shock cognate 70-kd protein, tandem duplicate 3)
- hsp90aa1.2 (heat shock protein 90 alpha family class A member 1, tandem duplicate 2)
- ifng1r (interferon gamma related)
- jdp2b (Jun dimerization protein 2b)
- kif7 (kinesin family member 7)
- ldb2a (LIM domain binding 2a)
- LOC100149700
- ly86 (lymphocyte antigen 86)
- mboat4 (membrane bound O-acyltransferase domain containing 4)
- msi2b (musashi RNA-binding protein 2b)
- mtf1 (metal-regulatory transcription factor 1)
- mthfd1a (methylenetetrahydrofolate dehydrogenase (NADP+ dependent) 1a, methenyltetrahydrofolate cyclohydrolase, formyltetrahydrofolate synthetase)
- mul2 (mitochondrial E3 ubiquitin protein ligase 2)
- musk (muscle, skeletal, receptor tyrosine kinase)
- myod1 (myogenic differentiation 1)
- ndr2 (nodal-related 2)
- nkx2-5 (NK2 homeobox 5)
- npas4l (neuronal PAS domain protein 4 like)
- nphs1 (NPHS1 adhesion molecule, nephrin)
- nr4a3 (nuclear receptor subfamily 4, group A, member 3)
- nr5a1a (nuclear receptor subfamily 5, group A, member 1a)
- pax3a (paired box 3a)
- pax3b (paired box 3b)
- pcdh15a (protocadherin-related 15a)
- pomk (protein O-mannose kinase)
- popdc1 (popeye domain cAMP effector 1)
- popdc2 (popeye domain cAMP effector 2)
- pth1b (parathyroid hormone 1b)
- reep6 (receptor accessory protein 6)
- scube1 (signal peptide, CUB domain, EGF-like 1)
- sim1a (SIM bHLH transcription factor 1a)
- slc4a1b (solute carrier family 4 member 1b (Diego blood group))
- smad7 (SMAD family member 7)
- smad9 (SMAD family member 9)
- sox17 (SRY-box transcription factor 17)
- spred2b (sprouty related EVH1 domain containing 2b)
- spry4 (sprouty homolog 4 (Drosophila))
- tcf21 (transcription factor 21)
- tfpi2 (tissue factor pathway inhibitor 2)
- tgfb1a (transforming growth factor, beta 1a)
- tmem41b (transmembrane protein 41B)
- twsg1a (twisted gastrulation BMP signaling modulator 1a)
- vegfd (vascular endothelial growth factor D)
